Organism: Homo sapiens
Source: Enrichr library Enrichr Submissions TF-Gene Coocurrence
Set type: genes that most often occur with a transcription factor in gene lists submitted by users
Resource: http://amp.pharm.mssm.edu/Enrichr

Genes (299):
ABCA1, ABLIM1, ACAP2, ADD3, AFF1, AFF4, AHNAK, AKAP11, AKAP13, AKAP9, AKT3, ANK3, ANKRD11, ANKRD12, ANKRD17, APC, APP, ARHGAP21, ARHGAP5, ARHGEF12, ARID1A, ARID1B, ARID2, ARID4A, ARID4B,
ARID5B, ASAP1, ASH1L, ATF7IP, ATM, ATP2A2, ATP2B1, ATP2B4, ATRX, ATXN1, AURKB, BAZ2B, BBX, BCLAF1, BDP1, BHLHE40, BIRC6, BMPR2, BPTF, BRWD1, BTG2, CADM1, CALD1, CBLB, CCDC88A,
CCND2, CD44, CDK6, CDKN1A, CELF2, CELSR1, CEP350, CERS6, CHD1, CHD2, CHD6, CHD7, CLOCK, COLEC11, CPEB4, CREB1, CREBBP, CTDSP2, CUX1, DAAM1, DDIT4, DDR2, DDX17, DICER1, DLC1,
DMTF1, DMXL1, DPYSL2, DST, DUSP6, DYNC1H1, EEA1, EFNA2, EGR1, EIF4G3, EP300, EPRS1, ERBIN, FAT1, FEM1C, FLNB, FNDC3A, FNDC3B, FOS, FOXN3, FOXO3, FOXP1, FRYL, GLS, GPI,
GSE1, HECTD1, HELZ, HERC1, HHAT, HIF1A, HIPK2, HIPK3, HIVEP2, HNRNPU, HOOK1, HOOK2, HOOK3, HSP90AA1, IGF1R, IL6ST, IQGAP1, IRF2BP2, IRS2, ITGB1, ITM2C, ITPR1, ITPR2, JARID2, JMJD1C,
JUN, KAT6A, KAT6B, KIF1B, KLF6, KLF9, KLHL24, KMT2A, KMT2C, KMT2E, KTN1, LCOR, LIFR, LNPEP, LPP, LRIG1, LRP1, LRP6, LRRFIP1, LUC7L3, LYST, MACF1, MALAT1, MAN1A2, MAN2A1,
MAP1B, MAP3K1, MATR3, MBNL1, MBNL2, MED13, MED13L, MEF2C, MGA, MIB1, MKLN1, MYCBP2, MYH9, MYO10, MYO5A, MYO9A, NAV1, NAV2, NCOA1, NCOA2, NCOA3, NCOR1, NCOR2, NEDD4L, NF1,
NFAT5, NFIA, NFIB, NIPBL, NKTR, NLRP6, NOTCH2, NR3C1, NRIP1, NSD1, NUFIP2, OGT, OSBPL8, OXR1, PBRM1, PCM1, PCMTD1, PDE4D, PDPK1, PHC3, PHF3, PHIP, PIGU, PIK3C2A, PIK3R1,
PKN1, PNISR, POLR1G, PPP1R12A, PRDM2, PRKCSH, PRNP, PRRC2C, PSD3, PTEN, PXDN, RANBP2, RAPGEF2, RB1CC1, RBFOX2, RBM25, RBM39, RERE, REV3L, RFX7, RICTOR, RIF1, ROCK1, ROCK2, RORA,
RREB1, RSF1, RTN4, RUNX1, SCAF11, SETD2, SGK1, SH3PXD2A, SKIL, SLC38A2, SMARCA2, SMCHD1, SMG1, SON, SPAG9, SPEN, SPTBN1, SRCAP, SRRM2, SRSF11, STAG2, SVIL, SYNE1, SYNE2, TACC1,
TAOK1, TBL1XR1, TCF12, TCF4, TCF7L2, TEAD1, TET2, THBS1, THOC2, TLE4, TNPO1, TNRC6A, TNRC6B, TNS1, TNS3, TPR, TRAF3, TRIM2, TRIM33, TRIO, TRPS1, TTC3, TXNIP, UBR5, USP34,
USP9X, UTRN, VPS13A, VPS13B, VPS13C, VPS13D, WDFY3, WNK1, WSB1, XRN1, YWHAZ, ZBTB20, ZBTB38, ZEB1, ZEB2, ZFHX3, ZFP36L1, ZFP36L2, ZMIZ1, ZMYM2, ZMYND8, ZNF148, ZNF292, ZNF638

Set: CHD9
